GO term: 3-aminopropanal dehydrogenase (NAD+) activity
Species: Pseudomonas aeruginosa PAO1
Database: Gene Ontology annotations
Description: Catalysis of the reaction: 3-aminopropanal + H2O + NAD+ = beta-alanine + 2 H+ + NADH.
Identifier: GO:0102244
Parent terms: is a aldehyde dehydrogenase (NAD+) activity
Aspect: molecular function
Evidence codes: EXP inferred from experiment

Genes annotated directly (1):
- PA4189 (aldehyde dehydrogenase): enables, EXP PMID:36727473
